microRNA set: PLRG1
Species: Homo sapiens
Database: miEAA, miRTarBase mature

microRNAs (41):
- hsa-miR-106a-5p
- hsa-miR-106b-5p
- hsa-miR-127-5p
- hsa-miR-1277-5p
- hsa-miR-15a-5p
- hsa-miR-15b-5p
- hsa-miR-16-5p
- hsa-miR-17-5p
- hsa-miR-190a-3p
- hsa-miR-195-5p
- hsa-miR-20a-5p
- hsa-miR-20b-5p
- hsa-miR-3140-3p
- hsa-miR-329-3p
- hsa-miR-3609
- hsa-miR-362-3p
- hsa-miR-380-5p
- hsa-miR-3908
- hsa-miR-3941
- hsa-miR-424-5p
- hsa-miR-4482-3p
- hsa-miR-4495
- hsa-miR-4517
- hsa-miR-4789-3p
- hsa-miR-4789-5p
- hsa-miR-4796-3p
- hsa-miR-497-5p
- hsa-miR-5011-5p
- hsa-miR-519d-3p
- hsa-miR-526b-3p
- hsa-miR-548ah-5p
- hsa-miR-5580-3p
- hsa-miR-563
- hsa-miR-5701
- hsa-miR-580-5p
- hsa-miR-603
- hsa-miR-6838-5p
- hsa-miR-7159-3p
- hsa-miR-7843-3p
- hsa-miR-8485
- hsa-miR-93-5p
